Organism: Homo sapiens
Source: miEAA, miRTarBase mature

microRNAs (13):
hsa-miR-101-3p, hsa-miR-181a-5p, hsa-miR-181b-5p, hsa-miR-181c-5p, hsa-miR-181d-5p, hsa-miR-21-5p, hsa-miR-26a-5p, hsa-miR-26b-5p, hsa-miR-27b-5p, hsa-miR-421, hsa-miR-4453, hsa-miR-4538, hsa-miR-543

microRNA set: FBXO11
